Set: bnip1
Organism: Homo sapiens
Source: Harmonizome dataset GeneRIF Biological Term Annotations
Set type: biological term
Association: gene-biological term associations from literature-supported statements describing functions of genes
Measurement: association by literature curation
BCL2/adenovirus E1B 19kDa interacting protein 1. This gene is a member of the BCL2/adenovirus E1B 19 kd-interacting protein (BNIP) family. It interacts with the E1B 19 kDa protein, which protects cells from virally-induced cell death. The encoded protein also interacts with E1B 19 kDa-like sequences of BCL2, another apoptotic protector. In addition, this protein is involved in vesicle transport into the endoplasmic reticulum. Alternative splicing of this gene results in four protein products with identical N- and C-termini. [provided by RefSeq, Mar 2011] (NCBI Entrez Gene Database, 662)

Genes (5):
- BNIP3 (BCL2 interacting protein 3)
- BNIP1 (BCL2 interacting protein 1)
- RNF186 (ring finger protein 186)
- DNM1L (dynamin 1L)
- RNF185 (ring finger protein 185)
